excessive blebbing early emb WBPhenotype:0001080
Caenorhabditis elegans, WormEnrichr library Phenotypes WormBase 2018

Set type: genes associated with a phenotype

Genes (64):
tbg-1, T04A8.7, rfc-3, rnr-1, pri-1, dao-5, F33D11.10, npl-4.2, spd-5, ctr-9, pid-3, lin-5, lrr-1, cogc-6, vrk-1, mcm-5, skr-1, cin-4, ndc-80, mei-1, rga-3, knl-3, C40H5.8, K08E5.4, cyb-3,
rpn-3, klp-10, pold-1, rpa-1, ddx-23, cpsf-2, hpo-41, sds-22, rpb-11, rfc-1, dli-1, ima-2, rsa-1, skr-2, npl-4.1, rpn-9, pri-2, dut-1, puf-3, rnr-2, cdl-1, klp-18, T24C4.5, atad-3, ify-1,
top-2, npp-9, mel-28, ZK1127.5, air-1, rfc-4, taf-5, mbk-2, aspm-1, eftu-2, lig-1, mcm-6, spd-2, pcn-1
